microRNA set: mir-3180
Species: Homo sapiens
Database: miEAA, miRBase Family precursor

microRNAs (5):
hsa-mir-3180-1, hsa-mir-3180-2, hsa-mir-3180-3, hsa-mir-3180-4, hsa-mir-3180-5
